Organism: Schizosaccharomyces pombe
Source: PomBase single-locus phenotype annotations

Genes whose perturbation gives this phenotype (1):
- rif1 (telomere length regulator Rif1): rif1-7A (amino_acid_mutation, Not assayed or wild type, Chromatin immunoprecipitation experiment) PMID:24656819

Phenotype: normal protein localization to chromatin at late replication origin
A cell phenotype observed in the vegetative growth phase of the life cycle in which the localization of a protein to chromatin at late replication origins is normal (i.e. indistinguishable from wild type).
Identifier: FYPO:0005938
Synonyms: normal protein localisation to chromatin at late replication origin; normal protein localization to chromatin at late origin; normal protein localization to chromatin at late replication origin during vegetative growth
Parent terms: is a normal protein localization to chromatin at replication origin
